GO term: response to axon injury
Species: Bos taurus
Database: Gene Ontology annotations
Description: Any process that results in a change in state or activity of a cell or an organism (in terms of movement, secretion, enzyme production, gene expression, etc.) as a result of an axon injury stimulus.
Identifier: GO:0048678
Parent terms: is a response to wounding
Child terms with annotated genes: axon regeneration (3)
Aspect: biological process
Evidence codes: IBA biological aspect of ancestor; IEA electronic annotation; ISS sequence or structural similarity

Genes annotated directly (3):
- APOD (apolipoprotein D): involved in, ISS
- MORN4 (MORN repeat containing 4): involved in, ISS; IBA
- SOD1 (superoxide dismutase 1): involved in, ISS

Genes annotated directly: involved in, IEA (4):
- NPPC (natriuretic peptide C)
- PLCG2 (phospholipase C gamma 2)
- SARM1 (sterile alpha and TIR motif containing 1)
- TREM2 (triggering receptor expressed on myeloid cells 2)

Further genes annotated to more specific terms (2):
NEFL A0A3Q1MWG2
